# lysophospholipid:sodium symporter activity (GO:0051978)

Organism: Mus musculus
Source: miEAA, GO Annotations indirect mature

microRNAs (1):
mmu-miR-34b-5p
